Organism: Arabidopsis thaliana
Source: Gene Ontology annotations
Aspect: cellular component
Further genes annotated only to more specific terms: 20570
Evidence codes: IEA electronic annotation

Genes annotated directly (1):
- AT5G18700 (kinase family with ARM repeat domain-containing protein): located in, IEA

GO term: organelle
Organized structure of distinctive morphology and function. Includes the nucleus, mitochondria, plastids, vacuoles, vesicles, ribosomes and the cytoskeleton, and prokaryotic structures such as anammoxosomes and pirellulosomes. Excludes the plasma membrane.
Identifier: GO:0043226
Parent terms: is a cellular anatomical structure
Child terms with annotated genes: organellar ribosome (44); membrane-bounded organelle (20320); membraneless organelle (2942); intracellular organelle (20523); extracellular organelle (13); organelle lumen (1352); organelle membrane contact site (3)
